Gene set: PMC9406281-Data Sheet 1.docx-0-ATM ATM
Species: Homo sapiens
Database: Enrichr library Rummagene kinases
Study: PMC9406281
Set type: gene sets mined from supplementary tables of open-access papers
Resource: https://rummagene.com/

Genes (31):
- ANO10 (anoctamin 10)
- APOE (apolipoprotein E)
- ATXN10 (ataxin 10)
- BCKDK (branched chain keto acid dehydrogenase kinase)
- CWF19L1 (CWF19 like cell cycle control factor 1)
- DCAF17 (DDB1 and CUL4 associated factor 17)
- DCTN1 (dynactin subunit 1)
- HPCA (hippocalcin)
- HPRT1 (hypoxanthine phosphoribosyltransferase 1)
- IL1B (interleukin 1 beta)
- KCNA1 (potassium voltage-gated channel subfamily A member 1)
- MAP2K5 (mitogen-activated protein kinase kinase 5)
- MR1 (major histocompatibility complex, class I-related)
- MTTP (microsomal triglyceride transfer protein)
- NKX2-1 (NK2 homeobox 1)
- NUCKS1 (nuclear casein kinase and cyclin dependent kinase substrate 1)
- PACRG (parkin coregulated)
- PHYH (phytanoyl-CoA 2-hydroxylase)
- PIK3R5 (phosphoinositide-3-kinase regulatory subunit 5)
- PPP2R2B (protein phosphatase 2 regulatory subunit Bbeta)
- RAI1 (retinoic acid induced 1)
- RUBCN (rubicon autophagy regulator)
- SETX (senataxin)
- SIPA1L2 (signal induced proliferation associated 1 like 2)
- SLC6A4 (solute carrier family 6 member 4)
- SPTBN2 (spectrin beta, non-erythrocytic 2)
- SYT11 (synaptotagmin 11)
- TBP (TATA-box binding protein)
- TIMM8A (translocase of inner mitochondrial membrane 8A)
- TMEM240 (transmembrane protein 240)
- XPR1 (xenotropic and polytropic retrovirus receptor 1)
